# position of spindle pole body: normal

Organism: Saccharomyces cerevisiae S288C
Source: Saccharomyces Genome Database phenotype annotations

The position of the mitotic or meiotic spindle pole body.

Genes whose perturbation gives this phenotype (1):
- SPC97 (gamma-tubulin-complex subunit SPC97): overexpression, classical genetics, normal attachment of spindle pole to the nucleus PMID:18617996
